Set: 18992152-table2
Species: Homo sapiens
Database: Harmonizome dataset GeneSigDB Published Gene Signatures
Study: PMID:18992152
Link: http://genesigdb.org/genesigdb/signaturedetail.jsp?signatureId=18992152-table2
Set type: PubMedID
Association: gene-PubMedID associations by PubMedID of publication reporting gene signature
Measurement: association by data aggregation

Genes (18):
- PNMA2 (PNMA family member 2)
- RABL2B (RAB, member of RAS oncogene family like 2B)
- KRT7 (keratin 7)
- PLS3 (plastin 3)
- MSH3 (mutS homolog 3)
- ARPC1B (actin related protein 2/3 complex subunit 1B)
- MYB (MYB proto-oncogene, transcription factor)
- ITGB2 (integrin subunit beta 2)
- DSC3 (desmocollin 3)
- TMSB10 (thymosin beta 10)
- SERPINH1 (serpin family H member 1)
- KRT15 (keratin 15)
- ITGA3 (integrin subunit alpha 3)
- ICAM1 (intercellular adhesion molecule 1)
- COL1A1 (collagen type I alpha 1 chain)
- RABL2A (RAB, member of RAS oncogene family like 2A)
- KRT5 (keratin 5)
- DSG3 (desmoglein 3)
